dimer
Homo sapiens, Harmonizome dataset GeneRIF Biological Term Annotations

Set type: biological term
Association: gene-biological term associations from literature-supported statements describing functions of genes
Measurement: association by literature curation

Genes (350):
ATF6, SLC31A1, CKM, ITPA, GSTT1, FCGR2A, POLH, CFTR, MAD1L1, NPLOC4, TWIST1, DPP9, NR2E3, ACY1, OPRD1, SKA1, SULT1E1, PDCD6IP, TCAP, TTK, NPR1, GNGT2, UGT1A1, F9, HVCN1,
DYNLL1, TLR8, XPA, MET, IL33, ATM, KIF11, LGALS1, GNB3, FIS1, PCNA, HPX, DPY30, PGLYRP1, RPS19, ALOX5, RAP1GAP, S100A8, ACTA1, CASR, ZBTB32, GFPT1, LRRK2, CNTN2, SOST,
DRD2, GNB2, APP, SERPINC1, EIF2AK2, IL6R, SPTLC3, TSHR, ST3GAL5, CXCR1, INS, GGH, ERBB3, TNFSF11, SLIT2, NUDT21, MSMB, CCR5, CXCL1, GRIK2, FNDC5, CXCL12, ACTN2, LGALS7, CD247,
SNAP25, TPI1, CPSF6, TTN, NHEJ1, HP, MBL2, CRYAB, PTH1R, MEF2B, G6PD, NCR2, C5AR1, CACNA1A, ATF2, LTB4R, PRKG1, HBA1, CRYGS, TLR10, CST3, CCL2, HGF, RASA1, LPL,
CBX1, TYMS, HMGN2, GARS1, YWHAQ, IL17A, FOXO1, LMNB2, B2M, XRCC5, MTOR, TP53, LILRB1, CHRM1, MAD2L1, S100A4, TAS1R3, MTF1, RAD51, STAT3, MYH9, SYT1, AHSA1, ITGB5, MIF4GD,
S100A9, CHEK2, SNCA, SLAMF6, CRYBB2, FTH1, RAF1, CHRM3, RXFP1, TNFRSF21, YWHAZ, CRKL, NDEL1, THRB, SEC13, F11, DEFB4A, S100B, BRAF, DEFB103B, GRK6, TAP1, SUMO3, GNB5, SERPINA5,
STAT5A, MAP2K6, SPTA1, BIRC5, AVPR2, MYO6, ZBTB17, FOXP2, TLR5, CUL3, ADRB2, TTR, TLR3, MDM2, DLD, BSG, OXSR1, HDAC9, STC1, OSBPL9, MUC5AC, F2RL3, RPLP2, STAT1, GGPS1,
OSBPL11, IAPP, CXCR4, LMNA, TXNL4B, NOS2, ERCC6, HLA-G, F11R, GPSM3, SNRPE, HCK, NFYA, CISD1, PRLR, AGXT, DAXX, ARNT, C1R, TERT, RXFP2, ARRB2, OAZ1, SPTLC2, IPO5,
TLL1, GUCY1B1, F10, CXCR2, POLG, ROBO1, LTB4R2, PSIP1, PARP1, PKM, RASA4, MDM4, MAPK1, RELB, GSTP1, TNFRSF11B, ATR, CD69, EPHA1, JUN, BTRC, ERBB2, CNKSR2, HEXIM1, NCOR2,
EZR, IDH1, GLIPR1, GSTA1, QSOX1, AHR, ABCG2, CD86, SOD1, HSP90AA1, FOS, VWF, SULT1A1, PLP1, RET, A2M, FLNC, RGS9, TREX2, XRCC6, SUPT16H, CACNA1H, ITGAV, BRCA2, TFF3,
UGDH, EEF1A1, TNFRSF11A, CASP8, TAF5, S100A13, MMP9, C5, GYPB, MT-CO1, ENO2, MMP2, CDH1, TSN, DEFB1, INSL3, NOTCH1, FBLN5, DEFA5, CXCL8, SUMO2, LMNB1, GBP1, PMM2, ABCA1,
CHIT1, KLHL7, GRPEL1, SPTLC1, FOXO4, ME1, EDN1, RPLP1, AOC3, TIMM23, VSNL1, NFYC, B4GALT1, FCAMR, CASP3, EGFR, ME3, CD274, AMBP, SKA3, ROCK1, OLR1, ANP32E, BCL2L1, P4HB,
TP63, CSNK2A1, TICAM2, CLIC1, TGFB1, PTPRM, KIF1A, FGFR3, SYT2, PLK4, SIRPG, TNF, OPRM1, RNASE1, HTR4, AHSP, MSTN, PDGFC, HDAC6, GRN, BANF1, CCL4, SKA2, CASP9, VIM,
MALT1, EGF, NEIL1, SUMO1, XRCC4, GALT, GRM1, IGF2, KAT2B, UFD1, NAMPT, BRD2, TLR2, NFYB, ACHE, DPP4, CD44, PINK1, PAFAH1B1, CERT1, GLTP, BNIP3, BCOR, DNAJA1, HIF1A
